# GOBP_POSITIVE_REGULATION_OF_CHROMATIN_BINDING

Organism: Homo sapiens
Source: MSigDB 2026.2.Hs, GO biological process

positive regulation of chromatin binding

Members (5):
- DTX3L (deltex E3 ubiquitin ligase 3L)
- PARP9 (poly(ADP-ribose) polymerase family member 9)
- KDM4D (lysine demethylase 4D)
- MED25 (mediator complex subunit 25)
- DDX11 (DEAD/H-box helicase 11)

Exact source: GO:0035563
